Organism: Homo sapiens
Source: Harmonizome dataset DisGeNET Gene-Disease Associations
Set type: disease
Association: gene-disease associations curated from genetic association studies
Measurement: genetic association by data aggregation from genome-wide association and other genetic association studies

Genes (354):
ACCS, ACE, ACE2, ACKR3, ACSS2, ACTA2, ADORA1, ADRA1A, ADRA2B, ADRB2, AGO2, AGT, AHR, AHSA1, AIMP2, AKIRIN2, AKR1C3, AKT1, AMH, ANK3, APEX1, AR, ARF1, ARFGEF2, ARHGEF7,
ARRB2, ASCC1, ASCL1, ATP6AP2, ATP6V1E1, AXIN2, BCR, BRCA1, BRD4, BRS3, BUB1, BUB1B, BUB3, C12orf57, C4A, CAMK2N1, CAT, CAV1, CBS, CCL11, CCL27, CCL5, CCN2, CCND1, CCNQ,
CCR1, CCR5, CD3E, CD40, CDK1, CDK2, CDK2AP1, CDK5, CDK5R1, CEP57, CHST3, CIP2A, CLOCK, CLU, CNP, COL17A1, COL1A1, COL1A2, COL3A1, COL7A1, COPS4, CRK, CRKL, CTH, CTNNB1,
CXCL10, CXCL8, CXCR6, CYBB, CYP17A1, CYP19A1, CYP1A2, CYP2E1, D2HGDH, DAO, DKK1, DMBT1, DST, DUSP22, EDN1, EDNRA, EGF, EGFR, EGR1, EGR2, EHMT1, EIF4E, ELK1, ELN, ENAM,
EPAS1, EPHA3, EPHB2, ERAP1, ERBB2, ERG, ERMARD, ESR1, ESR2, ESRRA, EZH2, FAS, FBN1, FGF11, FGF13, FGF2, FGF8, FGFR3, FKBP4, FKBP5, FLNA, FN1, FOS, FOSB, FOXA1,
FOXC1, FOXE3, FSD1, FSD1L, FSTL1, FXYD1, FZD4, GATA2, GATA5, GJA1, GNPTAB, GNPTG, GPR151, GPR42, GPRC6A, GRAP2, GREB1, GRK2, GSTK1, H2BC10, H2BC4, H2BC5, H2BC6, H2BC7, H2BC8,
HDAC6, HEY1, HEY2, HIF1A, HLA-B, HMGB1, HOXA10, HPGDS, HRH4, HSD3B1, HSP90AA1, HSPA4, HSPB1, HSPB2, HSPB3, ICAM1, IDH1, IDH2, IDUA, IFNG, IGF1, IGF1R, IGF2, IL10, IL12A,
IL13, IL17B, IL18, IL1A, IL20, IL22, IL23R, IL25, IL6, JPT1, JTB, JUN, JUNB, JUND, KDM4A, KDR, KHDRBS1, KLK3, KLRC4, LGR4, LGR6, LIN28A, LOC102723407, LOC102724560, LOC102724971,
LOX, LPAR2, LPAR3, LRG1, MAP1B, MAP1LC3B, MAPK1, MAPK14, MAPK3, MAPK8, MAS1, MAT2A, MAZ, MBD2, MBL2, MCL1, MDC1, MDM2, MEFV, MET, MFAP5, MIXL1, MLX, MME, MMP1,
MMP13, MOCOS, MRGPRX1, MRGPRX3, MRGPRX4, MUC5AC, MYC, MYDGF, MYH11, MYLK, NCF1, NCF2, NDRG1, NEDD4L, NFKB1, NKX2-5, NLRP6, NOTCH1, NPEPPS, NPPA, NPPB, NR1I2, NR3C1, NR4A1, OXER1,
PANK2, PBK, PCGF2, PDGFRB, PDIK1L, PDPN, PDSS1, PGR, PHB2, PHF8, PIK3CA, PIK3CB, PIK3CD, PIK3CG, PINK1, PLA2G15, PLA2G4A, PLAG1, PLCL1, PLK1, PMEPA1, POLDIP2, PPP1R1A, PRKG1, PRL,
PROS1, PRSS2, PSAT1, PTEN, PTGES3, PTK2B, PTPA, PXN, QRSL1, REN, RNASEL, RNF19A, ROS1, RRAS, RUNX2, SARS1, SARS2, SERPINA3, SFRP4, SGTA, SH2B1, SKIC2, SKIC3, SLC29A1, SLC2A1,
SLC2A10, SLC35A1, SLC38A3, SLC5A8, SLCO6A1, SMAD3, SMAD6, SMCP, SOD2, SOST, SOX9, SPOP, SRA1, SRARP, SREBF1, SSTR4, STAT3, STAT4, STAT5A, STS, TAB2, TCF7, TEAD1, TET2, TFPI,
TFPI2, TGFB1, TGFB2, TGFB3, TGFBR1, TGFBR2, TIMD4, TIMP1, TLR4, TMED10, TMPRSS2, TMTC3, TNF, TNFRSF11A, TNFRSF11B, TNFRSF12A, TNFSF9, TP53, TPT1, TRIP13, TTN, TWIST1, UBAC2, UXT, VEGFA,
WFS1, YY1AP1, ZBTB7A, ZC4H2

Set: Aortic Valve Insufficiency
An aortic valve disease that is characterized by leaking of the aortic valve of the heart causes blood to flow in the reverse direction during ventricular diastole, from the aorta into the left ventricle. (Human Disease Ontology, DOID_57)
Link: https://www.disgenet.org/browser/0/1/0/C0003504
